Compound: WAY-624107
Species: Homo sapiens
Database: Probes & Drugs

Targets (4):
- RORC (RAR related orphan receptor C): biochemical pActivity 5.35
- KLF5 (KLF transcription factor 5): cellular pActivity 6.57
- TP53 (tumor protein p53): biochemical pActivity 5.8
- ALDH1A1 (aldehyde dehydrogenase 1 family member A1): biochemical pActivity 4.4
